# biliverdin reductase [NAD(P)H] activity

Organism: Macaca mulatta
Source: Gene Ontology annotations
Aspect: molecular function
Evidence codes: IBA biological aspect of ancestor; IEA electronic annotation

Catalysis of the reaction: bilirubin IXalpha + NAD(P)+ = biliverdin IXalpha + NAD(P)H + H+.

Genes annotated directly (2):
- BLVRB (biliverdin reductase B): enables, IBA; IEA
- BLVRA (biliverdin reductase A): enables, IEA; IBA

Identifier: GO:0004074
Synonyms: biliverdin reductase [NAD(P)+] activity
Parent terms: is a oxidoreductase activity, acting on the CH-CH group of donors, NAD or NADP as acceptor
Child terms with annotated genes: biliberdin reductase (NADH) activity (1); biliverdin reductase (NADPH) activity (1)
